Organism: Caenorhabditis elegans
Source: WormEnrichr library GO Biological Process AutoRIF Predicted zscore
Set type: genes predicted for the term from their co-expression with genes already linked to it

Genes (200):
mua-6, aagr-2, gta-1, clh-1, elo-5, itr-1, tald-1, C23H3.2, hpd-1, F38B6.4, rps-3A, haao-1, F09B12.3, del-6, pmp-1, pgp-3, gcst-1, T10B5.7, idhg-2, C44H9.6, pqn-22, nrfl-1, abhd-3.2, nkb-3, ptr-21,
asp-2, C05D2.8, spig-11, fshr-1, sptl-2, strt-10, clec-56, sptl-3, Y102A11A.3, ctsa-2, ifb-1, asp-5, pcp-2, T16G12.1, oatr-1, act-5, gst-27, adt-2, C31H5.6, ipgm-1, mans-2, bas-1, eppl-1, R07E3.1, dhs-3,
far-8, pept-1, lbp-6, pho-1, dsc-4, ads-1, B0303.11, cgr-1, elo-6, pmp-5, zmp-4, sma-10, spin-1, kola-2, pod-2, lys-8, haf-4, irg-8, T28F3.8, gly-5, sptl-1, ZK1320.3, ges-1, nspg-13, ldp-1,
cnnm-2, fard-1, klf-1, ptr-24, R09H10.5, pcp-3, AC3.5, K02D10.1, gldc-1, inx-16, gba-1, bcat-1, Y7A5A.1, smp-2, smd-1, irg-7, nep-17, H06H21.8, T21H3.1, gdh-1, ech-7, C26B9.5, nhx-2, F56F10.1, ampd-1,
tre-3, vha-4, F21D5.3, rskn-2, acox-1.4, fdr-1, zipt-2.1, tmem-135, math-26, F46H5.7, ipla-7, rhr-1, C05D12.3, ent-7, ctsa-3.1, gcp-2.1, F28H7.3, asp-3, abt-4, ifc-2, ZK1321.4, pmt-2, atn-1, hrg-11.3, ugt-17,
nrf-6, haf-9, fat-4, pxmp-4, spl-1, papl-1, C18B2.5, Y43C5A.2, acl-7, hum-8, atic-1, lev-11, pcp-1, srdh-1, mct-3, hpo-34, mct-4, bcf-1, C49A9.2, dhcr-24, R10H10.3, pgm-2, exc-15, T21C9.6, daf-36,
kola-5, itx-1, Y49E10.18, clec-63, acs-5, vha-6, pfas-1, vha-16, got-1.2, cah-3, aagr-1, Y54F10AM.8, pes-9, nspg-6, T05E12.6, T08B1.1, trak-1, acs-1, glt-1, nep-22, elo-1, elo-2, cpz-2, catp-7, Y32F6A.4,
bgal-2, clec-160, csq-1, vha-11, alh-8, ltah-1.2, tre-4, bckd-1B, erm-1, K12H4.7, nspg-7.1, cept-1, scav-1, fat-6, gtl-1, apy-1, ifb-2, ndg-4, dct-6, T02C5.1, F35C8.5, Y16B4A.2, ttr-46, pmt-1, F49E2.2

Gene set: fatty acid elongation, saturated fatty acid (GO:0019367)
